myeloid dendritic cell chemotaxis
Mus musculus, Gene Ontology annotations

The movement of a myeloid dendritic cell in response to an external stimulus.

Identifier: GO:0002408
Parent terms: is a dendritic cell chemotaxis; is a myeloid leukocyte migration
Aspect: biological process
Evidence codes: IEA electronic annotation; IMP mutant phenotype; IPI physical interaction; ISO sequence orthology; ISS sequence or structural similarity

Genes annotated directly (4):
- Ccl19 (C-C motif chemokine ligand 19): involved in, ISS; ISO
- Ccr7 (C-C motif chemokine receptor 7): involved in, IEA; ISO
- Retnlg (resistin like gamma): acts upstream of or within, IPI with UniProtKB:P59665 PMID:15064728
- Arhgef5 (Rho guanine nucleotide exchange factor 5): acts upstream of or within, IMP (occurs in bone marrow; results in movement of myeloid dendritic cell) PMID:19713215
